# congenital nongoitrous hypothyroidism 7

Organism: Caenorhabditis elegans
Source: Alliance of Genome Resources disease annotations
Evidence codes: IEA electronic annotation

A congenital hypothyroidism characterized by normal-to-low T4 and normal-to-high thyrotropin levels, with reduced or absent pituitary responsiveness to thyrotropin-releasing hormone that has material basis in homozygous or compound heterozygous mutation in the TRHR gene on chromosome 8q23.1.

Associated genes (1):
- trhr-1 (Thyrotropin-releasing hormone receptor): implicated via orthology, IEA based on TRHR (Hsa)

Identifier: DOID:0111836
Synonyms: central hypothyroidism due to TRH receptor deficiency; CHNG7; generalized thyrotropin-releasing hormone resistance; resistance to thyrotropin-releasing hormone syndrome; TRH resistance syndrome; TRHR-RELATED CONDITION
Parent terms: is a autosomal recessive disease; is a Congenital Nongoitrous Hypothyroidism
